Organism: Homo sapiens
Source: Enrichr library CellMarker Augmented 2021
Set type: marker genes of a cell type
Resource: http://biocc.hrbmu.edu.cn/CellMarker/

Genes (95):
- ABHD3 (abhydrolase domain containing 3, phospholipase)
- ACAP2 (ArfGAP with coiled-coil, ankyrin repeat and PH domains 2)
- ADAM10 (ADAM metallopeptidase domain 10)
- AFTPH (aftiphilin)
- ARFGEF1 (ARF guanine nucleotide exchange factor 1)
- ARFIP1 (ARF interacting protein 1)
- ATP11B (ATPase phospholipid transporting 11B (putative))
- BKGD (beta-keto-L-gulonate decarboxylase)
- BROX (BRO1 domain and CAAX motif containing)
- CAST (calpastatin)
- CCPG1 (cell cycle progression 1)
- CD164 (CD164 molecule)
- CD2AP (CD2 associated protein)
- CD46 (CD46 molecule)
- CEACAM1 (CEA cell adhesion molecule 1)
- CEPT1 (choline/ethanolamine phosphotransferase 1)
- CLINT1 (clathrin interactor 1)
- CMTM6 (CKLF like MARVEL transmembrane domain containing 6)
- CMTR2 (cap methyltransferase 2)
- COG3 (component of oligomeric golgi complex 3)
- COPB1 (coat protein complex I subunit beta 1)
- CPD (carboxypeptidase D)
- CTBS (chitobiase)
- DDX3X (DEAD-box helicase 3 X-linked)
- DENND4C (DENN domain containing 4C)
- EDEM3 (ER degradation enhancing alpha-mannosidase like protein 3)
- EFCAB14 (EF-hand calcium binding domain 14)
- ERAP1 (endoplasmic reticulum aminopeptidase 1)
- FBXO38 (F-box protein 38)
- FCHO2 (FCH and mu domain containing endocytic adaptor 2)
- FPGT (fucose-1-phosphate guanylyltransferase)
- GPBP1L1 (GC-rich promoter binding protein 1 like 1)
- HBP1 (HMG-box transcription factor 1)
- IFNGR1 (interferon gamma receptor 1)
- IQGAP1 (IQ motif containing GTPase activating protein 1)
- ITCH (itchy E3 ubiquitin protein ligase)
- KLF3 (KLF transcription factor 3)
- LMBRD1 (LMBR1 domain containing 1)
- MFSD8 (major facilitator superfamily domain containing 8)
- MON2 (MON2 regulator of endosome-to-Golgi trafficking)
- MPZL2 (myelin protein zero like 2)
- MPZL3 (myelin protein zero like 3)
- NBR1 (NBR1 autophagy cargo receptor)
- NCOA4 (nuclear receptor coactivator 4)
- NHLRC3 (NHL repeat containing 3)
- NT5C2 (5'-nucleotidase, cytosolic II)
- PCMTD1 (protein-L-isoaspartate (D-aspartate) O-methyltransferase domain containing 1)
- PDCD6IP (programmed cell death 6 interacting protein)
- PICALM (phosphatidylinositol binding clathrin assembly protein)
- PKN2 (protein kinase N2)
- PPP2R5A (protein phosphatase 2 regulatory subunit B'alpha)
- PPP4R3B (protein phosphatase 4 regulatory subunit 3B)
- PRKAA1 (protein kinase AMP-activated catalytic subunit alpha 1)
- PSEN1 (presenilin 1)
- PTBP3 (polypyrimidine tract binding protein 3)
- RAB11FIP1 (RAB11 family interacting protein 1)
- RBL2 (RB transcriptional corepressor like 2)
- RBM39 (RNA binding motif protein 39)
- RICTOR (RPTOR independent companion of MTOR complex 2)
- SACM1L (SAC1 like phosphatidylinositide phosphatase)
- SCAF11 (SR-related CTD associated factor 11)
- SCYL2 (SCY1 like pseudokinase 2)
- SEL1L (SEL1L adaptor subunit of SYVN1 ubiquitin ligase)
- SLC35A3 (solute carrier family 35 member A3)
- SNAP23 (synaptosome associated protein 23)
- SNX13 (sorting nexin 13)
- SNX14 (sorting nexin 14)
- SP3 (Sp3 transcription factor)
- SPG11 (SPG11 vesicle trafficking associated, spatacsin)
- SPOPL (speckle type BTB/POZ protein like)
- STK38 (serine/threonine kinase 38)
- STT3B (STT3 oligosaccharyltransferase complex catalytic subunit B)
- STXBP3 (syntaxin binding protein 3)
- TGOLN2 (trans-golgi network protein 2)
- TM9SF2 (transmembrane 9 superfamily member 2)
- TMBIM6 (transmembrane BAX inhibitor motif containing 6)
- TMED5 (transmembrane p24 trafficking protein 5)
- TMEM260 (transmembrane protein 260)
- TMEM59 (transmembrane protein 59)
- TMEM87B (transmembrane protein 87B)
- TMF1 (TATA element modulatory factor 1)
- TRAM1 (translocation associated membrane protein 1)
- TRAPPC8 (trafficking protein particle complex subunit 8)
- TTC17 (tetratricopeptide repeat domain 17)
- UBR2 (ubiquitin protein ligase E3 component n-recognin 2)
- UBXN4 (UBX domain protein 4)
- UHMK1 (U2AF homology motif kinase 1)
- VMP1 (vacuole membrane protein 1)
- VPS4B (vacuolar protein sorting 4 homolog B)
- VPS54 (VPS54 subunit of GARP complex)
- WDR11 (WD repeat domain 11)
- XRN1 (5'-3' exoribonuclease 1)
- ZC3H11A (zinc finger CCCH-type containing 11A)
- ZDHHC20 (zDHHC palmitoyltransferase 20)
- ZNF33A (zinc finger protein 33A)

Set: Epidermal Stem cell:Foreskin
